GLIS1 (GLIS family zinc finger 1) (part 2 of 7)
Homo sapiens, UniBind robust binding sites

Method: ChIP-seq peaks with a well-placed motif match, within 1000 bases of a transcription start site; from most of the collection's experiments

Genes with a site, most supported first, continued:
TROAP, C1QL4, DNAJC22, AC020612.4, MCRS1, PRPF40B, FMNL3, BCDIN3D, AQP6, RACGAP1, SMARCD1, GPD1, CERS5, LIMA1, LARP4, DIP2B, ATF1, TMT1A, ENSG00000289695, SLC11A2, RNU6-1273P, CSRNP2, TFCP2, POU6F1, DAZAP2,
SMAGP, SLC4A8, GALNT6, SLC4A8-AS1, SCN8A, ACVRL1, ACVR1B, TAMALIN, NR4A1, NR4A1AS, ATG101, AC025259.1, ENSG00000257137, LINC00592, KRT7-AS, KRT86, AC121757.1, KRT5, KRT73, ENSG00000257389, ENSG00000241146, TNS2, SPRYD3, IGFBP6, ENSG00000257808,
CSAD, ZNF740, RARG, ESPL1, PFDN5, ENSG00000288663, MYG1, AAAS, SP1, AMHR2, PCBP2, TARBP2, AC023509.3, ATF7, ATF7-NPFF, ATP5MC2, CALCOCO1, LINC03233, CISTR, HOXC13, ENSG00000275589, ENSG00000274817, ENSG00000277129, HOXC10, ENSG00000251151,
ENSG00000273049, HOXC8, HOXC6, ENSG00000250432, LINC02381, AC023794.6, SMUG1, CBX5, NFE2, ENSG00000258086, AC079313.2, ITGA5, PPP1R1A, MUCL1, TMT1B, ITGA7, BLOC1S1, ENSG00000258311, CD63, CD63-AS1, ORMDL2, SARNP, PYM1, CDK2, PMEL,
AC025162.1, RAB5B, RPS26, AC034102.3, ERBB3, PA2G4, ZC3H10, ESYT1, AC034102.6, MYL6B, SMARCC2, AC073896.4, RNF41, NABP2, CS, ENSG00000257303, ENSG00000144785, CNPY2, PAN2, STAT2, TIMELESS, MIP, SPRYD4, GLS2, ENSG00000285528,
BAZ2A, PTGES3, HSD17B6, PRIM1, STAT6, LRP1, LRP1-AS, NXPH4, SHMT2, AC137834.2, R3HDM2, R3HDM2-DT, INHBE, GLI1, DDIT3, LOC128125814, DCTN2, PIP4K2C, B4GALNT1, AGAP2-AS1, CDK4, CYP27B1, TSFM, ENSG00000257953, CTDSP2,
LOC101927608, LINC03235, ATP23, USP15, MIR6125, MIRLET7IHG, AC048341.2, PPM1H, DPY19L2, RXYLT1, SRGAP1, KICS2, ENSG00000243024, TBK1, RASSF3, RASSF3-AS1, TBC1D30, GNS, ENSG00000288591, LEMD3, LOC124902953, MSRB3, LINC02454, HMGA2, RPSAP52,
RNA5SP362, LLPH, LLPH-DT, TMBIM4, ENSG00000228144, ENSG00000225422, HELB, CAND1, LINC02408, LINC02420, MDM2, CPM, CPSF6, FRS2, BEST3, RAB3IP, RAB3IP-DT, CNOT2, PRANCR, KCNMB4, LGR5, ZFC3H1, THAP2, RAB21, ATXN7L3B,
AC025257.1, CAPS2, GLIPR1L1, AC121761.2, PHLDA1, NAP1L1, BBS10, OSBPL8, ENSG00000257526, ZDHHC17, CSRP2, AC124784.1, E2F7, ENSG00000258048, PPP1R12A, PPP1R12A-AS1, LIN7A, ACSS3, PPFIA2, METTL25, CCDC59, TMTC2, AC091214.1, SLC6A15, RLIG1,
KITLG, ENSG00000252850, LOC105369885, AC010201.3, ATP2B1, ATP2B1-AS1, LINC02412, NUDT4, ENSG00000257252, UBE2N, SOCS2, SOCS2-AS1, MIR5700, MIR7844, TMCC3, NR2C1, VEZT, FGD6, USP44, PGAM1P5, NTN4, SNRPF, SNRPF-DT, AMDHD1, CCDC38,
ELK3, CDK17, CFAP54, NEDD1, APAF1, IKBIP, ANKS1B, ACTR6, ENSG00000257489, GOLGA2P5, GAS2L3, ANO4, CHPT1, GNPTAB, DRAM1, WASHC3, NUP37, PARPBP, C12orf42, ENSG00000257681, NT5DC3, ENSG00000257327, HSP90B1, TTC41P, MIR3652,
UQCC6, TDG, ENSG00000288744, GLT8D2, HCFC2, NFYB, AC089983.2, CHST11, ENSG00000289557, SLC41A2, ALDH1L2, WASHC4, APPL2, AC078874.1, C12orf75, CASC18, NUAK1, CKAP4, TCP11L2, POLR3B, TMEM263, TMEM263-DT, CRY1, AC078929.1, ABTB3,
PWP1, ASCL4, ENSG00000257129, WSCD2, AC008119.1, CORO1C, SVOP, ENSG00000279630, USP30, ALKBH2, UNG, FAM222A, TRPV4, MIR4497, GIT2, C12orf76, IFT81, ATP2A2, ENSG00000289311, PPTC7, TCTN1, HVCN1, PPP1CC, CUX2, PHETA1,
LINC02356, ATXN2, ALDH2, MAPKAPK5, MAPKAPK5-AS1, ENSG00000292259, ERP29, NAA25, TRAFD1, HECTD4, PTPN11, DTX1, RASAL1, CFAP73, DDX54, RITA1, MIR6762, TBX3, ENSG00000257683, MIR4472-2, LINC00173, FBXW8, FBXO21, NOS1, KSR2,
RFC5, AC131159.1, VSIG10, LOC105370024, HSPB8, CIT, BICDL1, RAB35, RAB35-AS1, RPLP0, PXN-AS1, AC004263.1, RNU4-1, RNU4-2, SIRT4, MSI1, ENSG00000239881, COX6A1, ENSG00000111780, TRIAP1, GATC, DYNLL1, SRSF9, NRAV, COQ5,
CABP1, CABP1-DT, AC069234.4, ACADS, SPPL3, ENSG00000286493, P2RX4, ANAPC5, RNF34, KDM2B, ENSG00000256742, MORN3, ENSG00000286586, AC084018.2, HPD, PSMD9, ENSG00000256950, AC069503.4, MLXIP, B3GNT4, CLIP1, ZCCHC8, AC127002.2, RSRC2, KNTC1,
DENR, VPS37B, ABCB9, OGFOD2, ENSG00000256028, ARL6IP4, ENSG00000280381, MPHOSPH9, MTRFR, CDK2AP1, SBNO1-AS1, RILPL2, SNRNP35, RILPL1, TMED2, ENSG00000247373, DDX55, TCTN2, ATP6V0A2, AC068790.4, CCDC92, ZNF664, ENSG00000274874, ENSG00000279071, SCARB1,
UBC, MIR5188, DHX37, AACS, STX2, RAN, AC117500.6, ENSG00000279153, SFSWAP, MMP17, ENSG00000279283, PUS1, ENSG00000255992, EP400, NOC4L, DDX51, AC138466.1, LINC02361, FBRSL1, ENSG00000280311, PXMP2, POLE, ENSG00000256632, ANKLE2, ZNF605,
LOC124903064, ZNF140, ZNF891, ZNF10, ENSG00000256825, ZMYM5, AL355001.2, ENSG00000289235, GJB2, CRYL1, IFT88, LOC105370103, IL17D, AL161772.1, EEF1AKMT1, XPO4, SKA3, MRPL57, MIPEPP3, LOC101928764, ZDHHC20, MICU2, ENSG00000234685, ENSG00000262619, LOC124903134,
SACS, LOC124903135, TNFRSF19, MIPEP, PCOTH, SPATA13, ENSG00000273167, PARP4, ATP12A, AL391560.2, CPAP, MTMR6, NUP58, AL590787.1, ATP8A2, LOC105370122, SHISA2, RNF6, AL138966.2, USP12, ENSG00000230641, RASL11A, MTIF3, ENSG00000289827, LNX2,
ENSG00000186184, GSX1, PDX1, LINC00543, CDX2, FLT3, PAN3, FLT1, ENSG00000279393, MTUS2, SLC7A1, UBL3, ENSG00000232117, KATNAL1, LINC00427, ENSG00000225039, UBE2L5, HSPH1, B3GLCT, FRY, AL138708.1, N4BP2L1, N4BP2L2, STARD13, RFC3,
NBEA, DCLK1, CCDC169, CCDC169-SOHLH2, SPART-AS1, SPART, CCNA1, SERTM1, SMAD9, TRPC4, ENSG00000287477, UFM1, LINC00571, FREM2, STOML3, PROSER1, NHLRC3, LHFPL6, ENSG00000215483, ENSG00000288542, MRPS31, SLC25A15, NAA16, VWA8, VWA8-AS1,
DGKH, ENSG00000237263, AKAP11, EPSTI1, AL162713.2, ENSG00000226519, SMIM2-AS1, SERP2, TPT1, ENSG00000170919, COG3, LCP1, LRRC63, RUBCNL, ESD, SUCLA2, SUCLA2-AS1, NUDT15, ITM2B, RB1, RB1-DT, RCBTB2, AL157813.1, ENSG00000289900, FNDC3A,
CAB39L, SETDB2, PHF11, RCBTB1, EBPL, KPNA3, AL136301.1, SPRYD7, TRIM13, MIR3613, ENSG00000176124, DLEU2, ENSG00000275559, ENSG00000276089, AL158195.1, RNASEH2B, ENSG00000233672, GUCY1B2, INTS6-AS1, INTS6, WDFY2, DHRS12, ENSG00000231856, ATP7B, ALG11,
NEK3, MRPS31P5, VPS36, ENSG00000250299, ENSG00000273784, SUGT1, SUGT1-DT, MIR759, PCDH9, DACH1, BORA, MZT1, KLF5, TBC1D4, COMMD6, LMO7, LMO7-AS1, CLN5, ENSG00000283208, FBXL3, MYCBP2-AS1, SLAIN1, MIR3665, EDNRB, OBI1-AS1,
OBI1, NDFIP2, NDFIP2-AS1, SPRY2, SLITRK5, MIR4500HG, MIR17HG, GPC5, ENSG00000289878, GPR180, SOX21, SOX21-AS1, ABCC4, DZIP1, DNAJC3, DNAJC3-DT, HS6ST3, IPO5, FARP1, STK24, ENSG00000224418, TM9SF2, ENSG00000203441, CLYBL, AL355338.1,
PCCA, ENSG00000274605, TMTC4, ENSG00000289594, TPP2, TEX30, BIVM, ERCC5, LINC00460, EFNB2, LIG4, ABHD13, IRS2, COL4A2, COL4A1, RAB20, NAXD, NAXD-AS1, CARS2, ING1, ANKRD10, AL442128.2, SPACA7BP, LOC105370364, ARHGEF7,
TUBGCP3, ATP11A, ENSG00000274922, MCF2L, AL356740.2, AL356740.3, F10-AS2, PROZ, PCID2, CUL4A, ADPRHL1, DCUN1D2, SLC9D1, TFDP1, TMEM255B, ENSG00000260910, CDC16, UPF3A, CHAMP1, TEP1, OSGEP, APEX1, NDRG2, ZNF219, TMEM253,
HNRNPC, ENSG00000258870, CHD8, TOX4, RAB2B, METTL3, SALL2, ENSG00000256350, TRAV38-1, TRAJ57, TRAJ56, TRD-AS1, ENSG00000259003, ENSG00000259054, ABHD4, AC243965.2, LOC100421646, MRPL52, LRP10, REM2, RBM23, ENSG00000237054, PRMT5, PRMT5-DT, ENSG00000280129,
CDH24, LOC105370705, ACIN1, C14orf119, CIROP, SLC7A8, RNF212B, HOMEZ, BCL2L2, PPP1R3E, SLC22A17, THTPA, AP1G2, JPH4, AL136419.3, DHRS4L1, CARMIL3, NRL, PCK2, DCAF11, EMC9, RNF31, PSME2, ENSG00000259529, IRF9,
IPO4, AL136295.17, TM9SF1, ENSG00000288820, GMPR2, NEDD8, NEDD8-MDP1, TINF2, ENSG00000289979, TGM1, RABGGTA, AL096870.6, AL096870.8, NFATC4, NYNRIN, KHNYN, CBLN3, STXBP6, LINC01551, PRKD1, SCFD1, COCH, AP4S1, STRN3, HECTD1,
HEATR5A, HEATR5A-DT, DTD2, ENSG00000203546, NUBPL, ENSG00000257155, RNU6-7, AL161665.2, NPAS3, ENSG00000289111, EGLN3, SPTSSA, EAPP, RPL23AP8, CFL2, BAZ1A, BAZ1A-AS1, NFKBIA, INSM2, BRMS1L, AL162311.3, MBIP, AL132857.1, NKX2-1, ENSG00000257520,
PAX9, SLC25A21, SLC25A21-AS1, MIPOL1, FOXA1, PNN, DORIP1, ENSG00000258633, KLHL28, TOGARAM1, FKBP3, MIS18BP1, ENSG00000258568, ENSG00000278009, KLHDC2, NEMF, RN7SL3, RN7SL2, AL627171.1, ENSG00000282885, ARF6, VCPKMT, SOS2, L2HGDH, DMAC2L,
CDKL1, AL359397.1, MAP4K5, ATL1, SAV1, ENSG00000289866, NIN, AL133485.3, PYGL, TRIM9, TMX1, FRMD6, ENSG00000258537, NID2, PTGER2, ENSG00000289424, TXNDC16, GPR137C, ERO1A, STYX, FERMT2, AL352979.4, DDHD1, DDHD1-DT, AL365295.1,
MIR5580, BMP4, CGRRF1, GCH1, SOCS4, WDHD1, MAPK1IP1L, LGALS3, FBXO34, FBXO34-AS1, KTN1, KTN1-AS1, PELI2, AL138995.1, TMEM260, AP5M1, EXOC5, NAA30, SLC35F4, ARMH4, ARID4A, TOMM20L, ENSG00000258658, DACT1, DAAM1,
L3HYPDH, LRRC9, AL133299.1, DHRS7, C14orf39, SIX1, TRMT5, SLC38A6, PRKCH, HIF1A, ENSG00000258777, HIF1A-AS3, KCNH5, PPP2R5E, SGPP1, ESR2, MTHFD1, ENSG00000234911, AKAP5, ZBTB25, ZBTB1, SPTB, ENSG00000288779, MAX, FUT8,
ENSG00000276116, GPHN, AL359232.1, SF3B4P1, PALS1, TMEM229B, PLEKHH1, PIGH, ARG2, VTI1B, RDH11, ZFYVE26, ACTN1, ACTN1-DT, DCAF5, EXD2, AL359317.1, CCDC177, SUSD6, SRSF5, SMOC1, SLC8A3, TTC9, TTC9-DT, ENSG00000259115,
MAP3K9, MAP3K9-DT, ENSG00000275630, PCNX1, AC004825.2, SIPA1L1, DPF3, DCAF4, ZFYVE1, PAPLN, ENSG00000133961, RIOX1, ACOT1, ACOT2, ACOT6, AC005225.2, DNAL1, MIR4505, PTGR2, ENSG00000258653, ZNF410, COQ6, FAM161B, BBOF1, ENTPD5,
NPC2, ISCA2, AC013451.2, YLPM1, DLST, PGF, NEK9, AL049780.2, AF111167.1, ENSG00000289340, ENSG00000259687, JDP2, ENSG00000259319, ENSG00000289918, FLVCR2, FLVCR2-AS1, TTLL5, ERG28, TGFB3, GPATCH2L, AC016526.4, ESRRB, VASH1, IRF2BPL, AC007686.3,
LINC02288, CIPC, ENSG00000259164, ENSG00000258552, TMEM63C, POMT2, GSTZ1, ISM2, SPTLC2, ADCK1, ENSG00000284959, AL136040.2, STON2, GALC, SPATA7, PTPN21, ZC3H14, EML5, TTC8, FOXN3, FOXN3-AS1, PSMC1, RPL21P11, ENSG00000275198, CALM1,
AL512791.1, TTC7B, LINC02321, RPS6KA5, DGLUCY, GPR68, CCDC88C, PPP4R3A, ENSG00000278342, ENSG00000279286, TC2N, ATXN3, CPSF2, NDUFB1, RIN3, GOLGA5, CHGA, ITPK1, LYSET, MOAP1, ENSG00000259066, UBR7, GON7, BTBD7, UNC79,
PRIMA1, ASB2, CCDC197, OTUB2, DDX24, IFI27L1, IFI27, IFI27L2, SERPINA6, AL049839.3, AL390254.1, DICER1, DICER1-AS1, CLMN, LINC02292, SYNE3, SYNE3-AS1, GLRX5, SNHG10, TUNAR, C14orf132, BDKRB2, ENSG00000258691, AK7, ENSG00000259059,
PAPOLA, ENSG00000260806, AL137786.3, LINC02914, AL132796.2, ENSG00000235785, BCL11B, CCNK, SETD3, EML1, EVL, DEGS2, ENSG00000258504, AL157871.6, SLC25A29, ENSG00000258666, WARS1, WDR25, BEGAIN, ENSG00000258404, LINC00239, PPP2R5C, ENSG00000289049, AL137779.1, HSP90AA1,
WDR20, MOK, ZNF839, CINP, TECPR2, MIR4309, CDC42BPB, TNFAIP2, ENSG00000259717, ENSG00000289917, EIF5, ENSG00000291313, MARK3, RNU7-160P, BAG5, COA8, ENSG00000256500, KLC1, AL049840.3, AL049840.5, XRCC3, PPP1R13B, PPP1R13B-DT, AL132712.2, ATP5MJ,
KIF26A, ENSG00000258748, C14orf180, TMEM179, MIR4710, INF2, AL583722.4, ADSS1, SIVA1, AL583722.2, AKT1, CEP170B, LOC124903398, NUDT14, ENSG00000257622, BTBD6, BRF1, PACS2, TEX22, MTA1, MTA1-DT, TEDC1, TMEM121, ENSG00000230157, IGHD1-20,
IGHD5-18, IGHD5-12, IGHD6-6, ADAM6, IGHV3-72, IGHVIII-82, NIPA1, CYFIP1, TUBGCP5, MIR4715, GABRB3, APBA2, LCIIAR, TJP1, AC022613.2, ARHGAP11B-DT, ARHGAP11B, FAN1, MTMR10, ENSG00000259720, LINC02352, LINC03034, KLF13, OTUD7A, CHRNA7,
FMN1, LOC105370759, EMC7, PGBD4, KATNBL1, LPCAT4, GOLGA8A, GOLGA8B, MEIS2, ENSG00000288808, ENSG00000175779, FSIP1, LOC105370941, GPR176, GPR176-DT, EIF2AK4, ENSG00000259409, BMF, ENSG00000137843, ANKRD63, AC020658.5, PLCB2, INAFM2, CCDC9B, DISP2,
ENSG00000289148, IVD, BAHD1, AC013356.3, AC013356.2, CHST14, KNL1, RMDN3, GCHFR, C15orf62, DNAJC17, ZFYVE19, RHOV, ENSG00000274798, ENSG00000251161, DLL4, CHAC1, INO80, ENSG00000285920, OIP5, NUSAP1, NDUFAF1, ITPKA, LTK, TYRO3,
ENSG00000259838, LOC105370791, JMJD7-PLA2G4B, JMJD7, AC020659.2, RNA5SP393, LOC105370792, EHD4, PLA2G4E-AS1, PLA2G4D, TMEM87A, GANC, HAUS2, LRRC57, ENSG00000285942, STARD9, CDAN1, TTBK2, TMEM62, CCNDBP1, AC068724.1, LOC124903478, TUBGCP4, ZSCAN29, TP53BP1,
MAP1A, PDIA3, CATSPER2P1, ELL3, SERF2, SERINC4, ENSG00000262560, WDR76, ENSG00000227973, FRMD5, EIF3J, EIF3J-DT, SPG11, TRIM69, AC051619.6, AC051619.4, SHF, AC051619.7, SLC28A2-AS1, AC051619.11, AFG2B, COXFA4L3, ENSG00000259342, BLOC1S6, ENSG00000260170,
AC090527.3, SEMA6D, DUT, DUT-AS1, ENSG00000259700, CEP152, SECISBP2L, GALK2, MIR4716, DTWD1, FAM227B, SLC27A2, GABPB1, GABPB1-IT1, ENSG00000244879, USP8, TRPM7, LOC128092252, SPPL2A, AP4E1, ENSG00000273674, DMXL2, SCG3, LYSMD2, TMOD2,
AC026770.1, TMOD3, MAPK6, MAPK6-DT, GNB5, ENSG00000259577, MYO5C, MYO5A, ARPP19, ATOSA, ENSG00000287500, ONECUT1, RAB27A, CCPG1, PIERCE2, NEDD4, TEX9, MNS1, ZNF280D, LINC03065, TCF12, ENSG00000285253, TCF12-DT, CGNL1, GCOM1,
MYZAP, MINDY2, MINDY2-DT, RNF111, CCNB2, MYO1E, FAM81A, GTF2A2, FOXB1, ENSG00000289162, ENSG00000240163, ANXA2, RORA, AC009560.1, ENSG00000259675, TLN2, TPM1, LACTB, RAB8B, APH1B, CA12, AC007950.2, USP3-AS1, HERC1, SNX1,
SNX22, PPIB, CSNK1G1, PCLAF, ENSG00000259316, OAZ2, PLEKHO2, ENSG00000249240, MTFMT, AC013553.4, PDCD7, CILP, PARP16, IGDCC3, AC011939.2, TIPIN, SNAPC5, MIR4512, ZWILCH, RPL4, SMAD6, ENSG00000259347, C15orf61, IQCH-AS1, MAP2K5,
MAP2K5-DT, SKOR1, ENSG00000261702, PIAS1, CALML4, CLN6, ENSG00000260007, FEM1B, ENSG00000260657, ITGA11, CORO2B, EWSAT1, GLCE, KIF23, KIF23-AS1, AC009269.5, LARP6, THAP10, LRRC49, THSD4, CT62, ENSG00000260173, PARP6, CELF6, ENSG00000273025,
HEXA, HEXA-AS1, ENSG00000260729, ARIH1, ENSG00000261423, BBS4, HIGD2B, ADPGK, ENSG00000259650, HCN4, NPTN, INSYN1, ENSG00000260469, STOML1, PML, ISLR2, LOC124903523, STRA6, AC023300.1, AC090826.2, ARID3B, CLK3, EDC3, CYP1A1, ULK3,
SCAMP2, FAM219B, COX5A, RPP25, PPCDC, ENSG00000260483, AC113208.5, COMMD4, NEIL1, ENSG00000275645, MAN2C1, ENSG00000260274, AC105137.2, PTPN9, SNUPN, AC105020.2, SNX33, CSPG4, ENSG00000246877, LOC101929408, ENSG00000187812, ENSG00000291009, UBE2Q2, FBXO22, TMEM266,
ISL2, SCAPER, RCN2, ENSG00000259652, TSPAN3, LINGO1-AS2, LINGO1-AS3, ENSG00000290666, AC104758.2, CIB2, IREB2, CHRNA3, CHRNB4, ENSG00000261303, ADAMTS7, CTSH, RASGRF1, ANKRD34C, TMED3, MINAR1, MTHFS, AC015871.7, ST20-MTHFS, ENSG00000288604, ZFAND6,
CTXND1, ARNT2, ARNT2-DT, AC023302.2, TLNRD1, ENSG00000277782, MEX3B, EFL1, SAXO2, CPEB1, ENSG00000260836, CPEB1-AS1, AP3B2, HOMER2, C15orf40, ENSG00000288850, BTBD1, MIR4515, TM6SF1, AC024270.5, HDGFL3, SH3GL3, UBE2Q2P1, LINC00933, ENSG00000176700,
ENSG00000291159, WDR73, NMB, ENSG00000286505, PDE8A, AKAP13, MIR7706, ACAN, MFGE8, ABHD2, AC013565.3, POLG, POLG-DT, MIR9-3HG, AC133637.2, LOC105371031, WDR93, PEX11A, ARPIN, ARPIN-AP3S2, ZNF710-AS1, IDH2, ENSG00000259685, RN7SL346P, SEMA4B,
GDPGP1, CIB1, ENSG00000284626, TTLL13, ENSG00000261147, NGRN, ENSG00000275674, ZNF774, CRTC3, LINC01585, FURIN, MAN2A2, UNC45A, HDDC3, RCCD1, ENSG00000258384, PRC1, VPS33B, VPS33B-DT, AC068831.6, ENSG00000284946, SV2B, AC127520.1, SLCO3A1, ST8SIA2,
C15orf32, LOC104613533, FAM174B, CHD2, MIR3175, RGMA, ENSG00000288991, MCTP2, LETR1, ARRDC4, LINC02351, FAM169BP, IGF1R, LUNAR1, TTC23, LRRC28, ENSG00000259341, MEF2A, LYSMD4, ADAMTS17, LINS1, ASB7, AC090907.1, SELENOS, SNRPA1,
SNRPA1-DT, PCSK6, PCSK6-AS1, ENSG00000289271, TM2D3, ENSG00000289028, TARS3, ENSG00000260803, RHBDF1, ENSG00000278995, Z69720.1, NPRL3, HBAP1, ENSG00000290038, HBA1, ENSG00000290010, FAM234A, ARHGDIG, MRPL28, PGAP6, RPL23AP5, NME4, RAB11FIP3, MIR3176, PRR35,
PIGQ, NHLRC4, WFIKKN1, METTL26, MCRIP2, WDR90, ENSG00000228201, RHOT2, STUB1, STUB1-DT, ENSG00000279441, FBXL16, METRN, HAGHL, CCDC78, CIAO3, ENSG00000279136, MIR662, MSLNL, RPUSD1, CHTF18, GNG13, LMF1, AC009041.1, SSTR5,
SSTR5-AS1, ENSG00000260702, ENSG00000259910, BAIAP3, TSR3, GNPTG, UNKL, UNKL-AS1, PERCC1, CCDC154, AL031600.3, TELO2, CRAMP1, IFT140, JPT2, MAPK8IP3, NME3, IGFALS, HAGH, FAHD1, SNORA10, TBL3, ENSG00000277602, NOXO1, SYNGR3,
AC005606.2, NTHL1, TSC2, PKD1, RAB26, CASKIN1, MLST8, PGP, E4F1, DNASE1L2, AC009065.1, ECI1, RNPS1, ENSG00000260778, MIR940, CCNF, TEDC2, ENSG00000260874, MIR6768, TEDC2-AS1, TBC1D24, AC106820.4, ATP6V0C, ENSG00000259784, MIR3178,
PDPK1, ENSG00000215154, LOC652276, ENSG00000260565, KCTD5, ENSG00000279901, SRRM2, SRRM2-AS1, PRSS33, SNORA3C, ZG16B, PRSS22, AC003965.2, LOC101929566, FLYWCH2, FLYWCH1-AS1, KREMEN2, PAQR4, AC004233.3, GREP1, LOC124900372, IL32, AC108134.3, LOC124903629, AJ003147.1,
OR1F1, ZNF200, LINC00921, ENSG00000290183, NAA60, ENSG00000263212, SLX4, DNASE1, ENSG00000288935, GLIS2, GLIS2-AS1, PAM16, CORO7-PAM16, CORO7, ENSG00000275515, HMOX2, NMRAL1, CDIP1, UBALD1, MGRN1, DNAAF8, ANKS3, ZNF500, ENSG00000285952, UBN1,
GLYR1, PPL, ALG1, NAGPA, C16orf89, EEF2KMT, ENSG00000260338, CARHSP1, USP7-AS1, HAPSTR1, GRIN2A, AC027277.2, EMP2, NUBP1, ENSG00000289073, DEXI, CLEC16A, SOCS1, RSL1D1, ENSG00000263307, GSPT1, AC007601.2, MIR193BHG, PKD1P3, AC138932.2,
MIR3180-1, BMERB1, NDE1, MARF1, MIR484, CEP20, RPS15A, ARL6IP1, ENSG00000260342, SMG1, TMC7, ITPRIPL2, ENSG00000261427, SYT17, CCP110, VPS35L, KNOP1, IQCK, GPRC5B, REXO5, ERI2, LYRM1, DCUN1D3, SMG1P3, ENSG00000291073,
AC005632.6, METTL9, PDZD9, MOSMO, AC092119.3, EEF2K, CDR2, CDR2-DT, SMG1P1, RRN3P3, ENSG00000291060, USP31, SCNN1G, GGA2, UBFD1, EARS2, CHP2, PRKCB, RBBP6, TNRC6A, LINC02175, ZKSCAN2, ZKSCAN2-DT, IL4R, AC106739.1,
KATNIP, GTF3C1, GSG1L, XPO6, SGF29, AC020765.2, SULT1A1, ATXN2L, AC145285.6, SH2B1, TUFM, AC133550.3, ATP2A1, ATP2A1-AS1, SPNS1, ENSG00000261067, ENSG00000290680, ENSG00000205534, ENSG00000279583, QPRT, KIF22, MAZ, AC009133.2, SEZ6L2, ASPHD1,
TMEM219, TAOK2, HIRIP3, INO80E, ALDOA, AC093512.1, TBX6, YPEL3, YPEL3-DT, MAPK3, CORO1A, ENSG00000261416, SMG1P5, ZNF48, SEPHS2, ZNF768, ENSG00000278922, ZNF747, ZNF747-DT, ENSG00000261459, ZNF764, ZNF688, AC002310.2, ZNF689, ENSG00000289491,
PRR14, FBRS, SRCAP, SRCAP-AS1, BCL7C, MIR762, CTF1, CTF2P, SETD1A, AC135048.3, HSD3B7, STX4, ZNF668, PRSS53, BCKDK, PRSS8, FUS, PYCARD, PYCARD-AS1, ITGAD, TGFB1I1, ENSG00000280132, RUSF1, RUSF1-DT, ENSG00000261727,
ENSG00000260782, GPT2, DNAJA2, DNAJA2-DT, PHKB, ITFG1, LINC02192, LONP2, SIAH1, ZNF423, TENT4B, NKD1, AC007728.3, CYLD, CYLD-AS1, MIR3181, SALL1, LOC105371256, LOC102723323, ENSG00000260057, LOC107984901, CHD9, RBL2, AKTIP, ENSG00000280392,
IRX3, AC018553.2, IRX5, ENSG00000289307, MMP2, GNAO1, GNAO1-DT, AMFR, MT1F, RSPRY1, PSME3IP1, PLLP, CIAPIN1, COQ9, DOK4, CCDC102A, ADGRG1, KIFC3, LOC388282, USB1, ZNF319, MMP15, CSNK2A2, AC009107.1, GINS3,
AC009118.2, NDRG4, SETD6, ENSG00000289004, BEAN1-AS1, CMTM3, PDP2, CIAO2B, CES2, B3GNT9, TRADD, FBXL8, NOL3, MATCAP1, ENSG00000280163, SLC9A5, PLEKHG4, LRRC36, KCTD19, TPPP3, ATP6V0D1, ATP6V0D1-DT, RIPOR1, AC027682.6, ENSG00000280214,
CTCF, AC027682.4, CARMIL2, ACD, TSNAXIP1, RANBP10, CENPT, NUTF2, ENSG00000262141, EDC4, LCAT, SLC12A4, DPEP2, NFATC3, AC020978.6, ENSG00000279621, PLA2G15, SLC7A6, SLC7A6OS, PRMT7, RNU4-30P, SMPD3, AC099521.3, CDH3, CDH3-AS1,
HAS3, VPS4A, PDF, NFAT5, MIR1538, WWP2, PDXDC2P-NPIPB14P, PDXDC2P, ENSG00000290709, PDPR, EXOSC6, AARS1, DDX19B, DDX19A, DDX19A-DT, MTSS2, ENSG00000279123, ENSG00000261348, PHLPP2, AC009097.4, ATXN1L, IST1, ZFHX3, PSMD7, PSMD7-DT,
AC009053.2, PDPR2P, FA2H, WDR59, CTRB1, BCAR1, CFDP1, AC009163.7, ENSG00000291051, ADAMTS18, AC025284.1, WWOX, MAF, LINC01227, CDYL2, GCSH, ENSG00000260643, ENSG00000284512, PKD1L2, CMIP, ENSG00000197943, MPHOSPH6, ENSG00000261029, OSGIN1, SLC38A8,
MBTPS1, ENSG00000260018, ENSG00000260410, TAF1C, MEAK7, COTL1, USP10, KIAA0513, ENSG00000289551, CIBAR2, LINC02139, AC092275.1, GSE1-AS1, CLMB, COX4I1, EMC8, IRF8, FOXF1, FBXO31, MAP1LC3B, ZCCHC14, KLHDC4, ENSG00000260498, BANP, AC134312.1,
ENSG00000289563, ZNF469, ZFPM1, ZC3H18, ENSG00000289151, IL17C, CYBA, MVD, SNAI3-AS1, RNF166, ENSG00000224888, ANKRD11, ENSG00000197912, DPEP1, VPS9D1-AS1, FANCA, SPIRE2, TCF25, MC1R, CENPBD1P, AFG3L1P, DBNDD1, DRC4, URAHP, AC133919.2,
DOC2B, RPH3AL-AS1, RPH3AL, ENSG00000262294, LIAT1, LOC105371430, VPS53, TLCD3A, ENSG00000263017, TIMM22, ABR, CRK, MYO1C, INPP5K, PITPNA-AS1, PITPNA, RILP, MIR22HG, WDR81, RPA1, SMYD4, RTN4RL1-AS1, RTN4RL1, DPH1, OVCA2,
AC090617.10, MIR212, MIR132, ENSG00000262810, SMG6, SGSM2, TSR1, ENSG00000289388, PAFAH1B1, ENSG00000272911, CLUH, AC005696.1, RAP1GAP2, TRPV3, CTNS, SHPK, ENSG00000262304, EMC6, TAX1BP3, P2RX5, ITGAE, NCBP3, CAMKK1, ATP2A3, ZZEF1,
CYB5D2, ANKFY1, UBE2G1, SPNS2, ENSG00000229782, MYBBP1A, SMTNL2, PELP1, PELP1-DT, ARRB2, MED11, ZMYND15, GLTPD2, PLD2, MINK1, ENSG00000230201, CHRNE, ENO3, SPAG7, AC004771.4, CAMTA2, AC004771.3, KIF1C, INCA1, ZNF594,
ZNF594-DT, RABEP1, NUP88, RPAIN, C1QBP, DHX33, ENSG00000262099, DERL2, MIS12, SMIM48, WSCD1, PIMREG, TXNDC17, KIAA0753, LOC122526780, MED31, C17orf100, TEKT1, ALOX12P2, SLC16A13, SLC16A11, ASGR1, DLG4, ACADVL, GABARAP,
ENSG00000279641, ELP5, CTDNEP1, SLC2A4, GPS2, ENSG00000224647, KCTD11, TNK1, PLSCR3, FGF11, CHRNB1, ZBTB4, ENSG00000181222, TNFSF12, TNFSF12-TNFSF13, SENP3, EIF4A1, ENSG00000264772, SNORA48, MPDU1, SHBG, FXR2, SAT2, ATP1B2, EFNB3,
DNAH2, ENSG00000288748, ENSG00000288929, NAA38, RNF227, CNTROB, ENSG00000279174, ENSG00000214999, ENSG00000288993, PER1, VAMP2, TMEM107, BORCS6, ENSG00000279152, ENSG00000271002, AURKB, CTC1, SLC25A35, RPL26, ENSG00000263809, ENSG00000288750, NDEL1, MYH10, PIK3R5, PIK3R5-DT,
NTN1, CFAP52, STX8, USP43, AC118755.2, AC118755.1, GAS7, TMEM220, TMEM220-AS1, ENSG00000285220, TMEM238L, ZNF18, ENSG00000289910, LINC00670, MYOCD, ARHGAP44, ARHGAP44-AS1, ELAC2, HS3ST3A1, AC005224.1, PMP22, TEKT3, TVP23C, TVP23C-CDRT4, ZNF29P,
ZNF286A, ENSG00000255104, ENSG00000227790, ENSG00000290377, ADORA2B, TTC19, ZSWIM7, PIGL, CENPV, UBB, LRRC75A, ZNF624, AC098850.2, ENSG00000226478, LINC02090, AC104024.3, MPRIP, AC104024.4, PLD6, FLCN, ENSG00000264187, COPS3, MED9, RASD1, PEMT,
AC020558.1, ENSG00000274836, MYO15A, ALKBH5, LLGL1, MIEF2, EVPLL, ENSG00000154874, ENSG00000291090, FOXO3B, ZNF286B, PRPSAP2, ENSG00000262074, EPN2, B9D1, AC124066.1, MAPK7, MFAP4, ENSG00000265126, SLC47A1, AKAP10, SPECC1, SPECC1-DT, ENSG00000236504, USP22,
TMEM11, TMEM11-DT, NATD1, ENSG00000289453, AC068418.1, LINC02693, ENSG00000264245, ENSG00000266050, LOC124903956, WSB1, MIR4522, LINC03146, KSR1, ENSG00000266771, NOS2, NLK, PYY2, ENSG00000266306, TNFAIP1, IFT20, POLDIP2, VMA12, ENSG00000258924, SARM1, FOXN1,
UNC119, PIGS, SPAG5, ENSG00000227543, RSKR, AC005726.1, BLTP2, SUPT6H, SDF2, RAB34, TRAF4, AC010761.2, FAM222B, FLOT2, AC024267.6, LOC101927018, PHF12, AC024619.2, PIPOX, MYO18A, TAOK1, AC068025.1, MIR4523, TP53I13, ENSG00000290082,
GIT1, AC104564.4, ENSG00000263370, SSH2, AC023389.1, BLMH, AC011840.3, ENSG00000279431, AC011840.2, AC005562.1, ENSG00000248121, ENSG00000290395, ENSG00000290928, CRLF3, ATAD5, ENSG00000264148, ENSG00000266865, LOC107984974, ENSG00000290858, NF1, MIR4733HG, RAB11FIP4, RN7SL45P, COPRS, UTP6,
ENSG00000263369, ENSG00000290975, RHOT1, LNCMB1, RHBDL3, ENSG00000287506, ENSG00000265794, PSMD11, CDK5R1, AC079336.1, AC079336.4, ENSG00000279781, AC079336.3, MYO1D, MYO1D-DT, ASIC2, CCL2, LIG3, RFFL, RAD51D, SLFN5, AC022916.1, ENSG00000289211, SLFN11, MMP28,
TAF15, LOC101927369, AC243829.1, ZNHIT3, PIGW, MYO19, GGNBP2, DHRS11, MRM1, ENSG00000275613, LHX1-DT, AATF, AC243773.2, ACACA, TADA2A, DUSP14, ENSG00000289110, SYNRG, AC243585.2, AC243571.2, DDX52, LOC105371757, ARHGAP23, EPOP, CISD3,
PCGF2, PIP4K2B, AC006441.4, RDM1P5, ENSG00000280177, CACNB1, FBXL20, AC005288.1, NEUROD2, PPP1R1B, TCAP, ERBB2, PGAP3, MIEN1, GRB7, IKZF3, ORMDL3, LRRC3C, AC090844.2, GSDMA, PSMD3, THRA, NR1D1, MSL1, CASC3,
WIPF2, RARA, ENSG00000278918, IGFBP4, SMARCE1, AC073508.3, KRTAP2-1, KRTAP2-2, KRT17, ENSG00000278954, EIF1, RNA5SP442, HAP1, JUP, P3H4, FKBP10, NT5C3B, KLHL11, ACLY, NKIRAS2, DNAJC7, C17orf113, ZNF385C, DHX58, HCRT,
GHDC, STAT5B, STAT5A, STAT3, CAVIN1, NAGLU, ENSG00000266929, HSD17B1-AS1, MLX, PSMC3IP, AC067852.5, WNK4, PSME3, PTGES3L-AARSD1, RUNDC1, PTGES3L, IFI35, VAT1, RND2, NBR1, ENSG00000267002, ARL4D, DHX8, ETV4, DUSP3,
MPP3, MPP2, ENSG00000282199, ENSG00000261514, G6PC3, HDAC5, TMUB2, ASB16-AS1, ATXN7L3, ATXN7L3-AS1, UBTF, RUNDC3A, ENSG00000267750, GRN, GPATCH8, FZD2, MEIOC, CCDC43, ENSG00000279879, ADAM11, GJC1, NMT1, C1QL1, DCAKD, PLCD3,
ACBD4, HEXIM1, AC142472.1, HEXIM2, ENSG00000224505, FMNL1, ENSG00000267121, ENSG00000233483, ENSG00000267278, ENSG00000267446, ARHGAP27, CRHR1, MAPT, KANSL1, KANSL1-AS1, WNT3, WNT9B, RPRML, ENSG00000291209, ENSG00000262879, ITGB3, ENSG00000259753, AC068234.3, EFCAB13, ENSG00000263293,
TBX21, OSBPL7, SCRN2, SP2, ENSG00000264920, PNPO, ENSG00000234494, PRR15L, CDK5RAP3, AC018521.4, NFE2L1, CBX1, HOXB3, HOXB5, HOXB6, HOXB9, ENSG00000244649, LINC03057, CALCOCO2, ATP5MC1, IGF2BP1, AC091133.3, ENSG00000251461, PHOSPHO1, FLJ40194,
NGFR, ENSG00000279036, AC006487.2, NXPH3, SPOP, SLC35B1, AC015795.1, FAM117A, AC027801.3, DLX4, AC009720.1, ITGA3, PICART1, PDK2, ENSG00000250282, SAMD14, H1-9P, COL1A1, XYLT2, ENSG00000279792, EME1, LRRC59, ACSF2, RSAD1, SPATA20,
CACNA1G, CACNA1G-AS1, LOC101927253, AC005921.2, ANKRD40, LUC7L3, TOB1, TOB1-AS1, AC005920.4, AC005920.1, AC005920.3, SPAG9, NME2, MBTD1, COX11, STXBP4, HLF, MMD, DGKE, C17orf67, TRIM25, AC015912.3, COIL, AKAP1, AKAP1-DT,
MSI2, ENSG00000286732, MRPS23, CUEDC1, VEZF1, ENSG00000280233, SRSF1, ENSG00000266086, ENSG00000279069, DYNLL2, DYNLL2-DT, TSPOAP1-AS1, MIR142HG, MIR142, SUPT4H1, MTMR4, ENSG00000289147, SEPTIN4, TRIM37, LOC124904039, GDPD1, DHX40, CLTC, AC091271.1, VMP1,
PTRH2, TUBD1, RPS6KB1, RNFT1, RNFT1-DT, HEATR6, ENSG00000267416, WFDC21P, AC025048.7, LOC100996660, USP32, APPBP2, ENSG00000259349, BCAS3, TBX2, ENSG00000267280, LINC02875, BRIP1, MED13, ENSG00000289293, TLK2, MRC2, LOC107985020, TANC2, AC005972.3,
CYB561, AC005828.5, ACE, DCAF7, ENSG00000288894, MAP3K3, LIMD2, STRADA, PSMC5, CD79B, SNORD104, SNHG25, SNORA50C, ENSG00000281311, TEX2, DDX5, CEP95, SMURF2, ARHGAP27P1-BPTFP1-KPNA2P3, MIR6080, AMZ2P1, GNA13, RGS9, CEP112, PRKCA
